Organism: Saccharomyces cerevisiae
Source: YeastEnrichr library GO Biological Process 2018
Set type: genes annotated to a Gene Ontology biological process

Genes (12):
TSC11, MDM20, RSP5, AIM14, LST8, RHO3, RHO2, NAT3, SAC7, RHO1, CDC42, RHO4

Set: regulation of actin cytoskeleton organization (GO:0032956)
